Pathway: valine degradation
Species: Homo sapiens
Database: HumanCyc, ConsensusPathDB

Genes (13):
ABAT, ACAD8, ALDH6A1, BCAT1, BCAT2, BCKDHA, BCKDHB, DBT, DLD, ECHS1, HADHA, HIBADH, HIBCH
